DNA repair
Homo sapiens, Harmonizome dataset GO Biological Process Annotations 2025

The process of restoring DNA after damage. Genomes are subject to damage by chemical and physical agents in the environment (e.g. UV and ionizing radiations, chemical mutagens, fungal and bacterial toxins, etc.) and by free radicals or alkylating agents endogenously generated in metabolism. DNA is also damaged because of errors during its replication. A variety of different DNA repair pathways have been reported that include direct reversal, base excision repair, nucleotide excision repair, photoreactivation, bypass, double-strand break repair pathway, and mismatch repair pathway. (Gene Ontology, GO_0006281)

Link: http://amigo.geneontology.org/amigo/term/GO:0006281
Set type: biological process
Association: gene-biological process associations from curated gene annotations
Measurement: association by literature curation

Genes (303):
ABL1, ABRAXAS1, ACTR5, ACTR8, ADPRS, AKTIP, ALKBH1, ALKBH2, ALKBH3, APEX1, APEX2, APLF, APTX, ARTN, ASCC1, ASCC2, ASCC3, ASF1A, ATM, ATRIP, ATXN3, BABAM1, BABAM2, BARD1, BLM,
BRCA1, BRCA2, BRCC3, BRIP1, BTG2, CDCA5, CDK1, CDKN2D, CENPS-CORT, CENPX, CETN2, CHD1L, CHEK1, CHEK2, CHRNA4, CIB1, CNOT12, COMMD1, CSNK1E, CSNK2A2, CSNK2A3, CUL4B, DCLRE1A, DCLRE1B, DCLRE1C,
DDB1, DDB2, DDX1, DNA2, DOT1L, DTX3L, EID3, EME1, EME2, ENDOV, EP400, ERCC1, ERCC2, ERCC3, ERCC4, ERCC5, ERCC6, ERCC6L, ERCC6L2, ERCC8, EXD2, EXO1, EXO5, EYA1, EYA3,
FAAP100, FAAP20, FAAP24, FAM111A, FAN1, FANCA, FANCB, FANCC, FANCD2, FANCE, FANCF, FANCG, FANCI, FANCL, FANCM, FBH1, FBXO6, FEN1, FIRRM, FMR1, FTO, GADD45A, GCNA, GTF2H1, GTF2H2,
GTF2H2C, GTF2H3, GTF2H4, GTF2H5, H2AC25, H2AX, HINFP, HLTF, HMCES, HMGA1, HMGA2, HMGB1, HROB, HUS1, HUS1B, HUWE1, INIP, INO80, INTS3, KAT5, KMT5B, KMT5C, LIG4, LRIG1, LRIG3,
MACROH2A1, MAD2L2, MBD4, MC1R, MEN1, MGME1, MGMT, MLH1, MLH3, MNAT1, MPG, MPND, MRE11, MSH2, MSH3, MSH6, MTA1, MUS81, MUTYH, NABP1, NABP2, NEIL1, NEIL3, NME3, NOP53,
NPM1, NSD2, NSMCE3, NSMCE4A, NTHL1, NUCKS1, NUDT1, OGG1, OTUD4, PARK7, PARP1, PARP2, PARP3, PARP4, PARP9, PCNA, PDS5A, PDS5B, PIAS4, PLK1, PMS1, PMS2, PNKP, POLA1, POLD1,
POLD3, POLD4, POLE, POLE2, POLG2, POLGARF, POLH, POLI, POLK, POLL, POLN, POLR1A, POLR1B, PPP5C, PRIMPOL, PRKDC, PRMT6, PSME4, PWWP3A, RAD17, RAD18, RAD21, RAD23A, RAD23B, RAD50,
RAD51, RAD51AP1, RAD51B, RAD51C, RAD51D, RAD52, RAD54L, RAD9A, RAD9B, RBBP8, REC8, RECQL, RECQL4, RECQL5, REXO4, RFC2, RFC3, RFC4, RFC5, RFWD3, RHNO1, RMI2, RNASEH2A, RNASEH2B, RNASEH2C,
RNF168, RNF169, RNF8, RPA3, RPA4, RPS3, RRAD, RRM1, RRM2B, SERPINA2, SETD2, SETX, SIRT1, SIRT6, SLC30A9, SLX1A, SLX4, SMARCA5, SMARCAL1, SMC1A, SMUG1, SPRTN, SUMO1, TDG, TDP1,
TDP2, TENT4A, TEX264, TICRR, TIMELESS, TNP1, TOP3A, TOP3B, TOPBP1, TP53, TP73, TRAIP, TREX1, TRIM28, TRIP13, TTF2, UBE2A, UBE2B, UBE2N, UBE2NL, UBE2T, UBE2U, UBE2V1, UBE2V2, UIMC1,
UNG, UPF1, USP3, USP44, USP45, USP47, USP7, USP9X, UVRAG, VCP, VCPIP1, WDHD1, WDR33, WRN, WRNIP1, XPA, XPC, XRCC1, XRCC2, XRCC3, XRCC4, XRCC5, XRCC6, ZBTB1, ZGRF1,
ZNF668, ZNF83, ZRANB3
